Organism: Mus musculus
Source: MSigDB 2026.2.Mm, GO biological process

Members (13):
Pclo, Nlgn1, Cast, Rimbp2, Erc2, Rab3a, Bsn, Erc1, Ctbp2, Rims3, Rims1, Pcdh17, Rims2

Gene set: GOBP_PRESYNAPTIC_ACTIVE_ZONE_ORGANIZATION
presynaptic active zone organization
Exact source: GO:1990709
